Organism: Homo sapiens
Source: miEAA, NPInter precursor

microRNAs (4):
hsa-mir-107, hsa-mir-206, hsa-mir-320a, hsa-mir-6838

microRNA set: LRCH3
